Organism: Mus musculus
Source: Alliance of Genome Resources disease annotations
Evidence codes: IEA electronic annotation

Associated genes (1):
- Lcn2 (lipocalin 2): marker via orthology, IEA based on LCN2 (Hsa)

Disease: acute cystitis
A cystitis characterized by a sudden onset or severe symptoms.
Identifier: DOID:13148
Parent terms: is a cystitis
